leukotriene D4 biosynthetic process
Homo sapiens, Harmonizome dataset GO Biological Process Annotations 2025

Link: http://amigo.geneontology.org/amigo/term/GO:1901750
Set type: biological process
Association: gene-biological process associations from curated gene annotations
Measurement: association by literature curation

Genes (8):
- GGT1 (gamma-glutamyltransferase 1)
- GGTLC1 (gamma-glutamyltransferase light chain 1)
- GGT5 (gamma-glutamyltransferase 5)
- GGT7 (gamma-glutamyltransferase 7)
- GGTA1 (glycoprotein alpha-galactosyltransferase 1 (inactive))
- GGTLC3 (gamma-glutamyltransferase light chain family member 3)
- GGTLC2 (gamma-glutamyltransferase light chain 2)
- GGT6 (gamma-glutamyltransferase 6)
